Organism: Xenopus laevis
Source: Gene Ontology annotations
Aspect: molecular function
Evidence codes: IEA electronic annotation

Genes annotated directly: enables, IEA (4):
- ckap5.L (cytoskeleton associated protein 5 L homeolog)
- ckap5.S (cytoskeleton associated protein 5 S homeolog)
- mapre1.L
- mapre1.S

GO term: microtubule plus-end binding
Binding to the plus end of a microtubule.
Identifier: GO:0051010
Parent terms: is a microtubule binding
